Organism: Mus musculus
Source: miEAA, miRTarBase mature

microRNAs (6):
mmu-let-7b-5p, mmu-miR-136-5p, mmu-miR-149-5p, mmu-miR-24-3p, mmu-miR-297a-5p, mmu-miR-30e-5p

microRNA set: Epb4.1l1
